TPSAB1 (Homo sapiens): relations recorded in curated interaction databases

TPSAB1 interacts with NCK1 (IntAct) [PMID 17474147]; NR2C2 (BioGRID) [PMID 30463901]; PIK3R1 (IntAct) [PMID 17474147]; SLC28A3 (IntAct) [PMID 26481311]; TPSB2 (BioGRID) [PMID 28514442].